Disease: Alzheimer's disease 4
Species: Xenopus laevis
Database: Alliance of Genome Resources disease annotations
Description: An Alzheimer's disease that has material basis in a mutation in the presenilin-2 gene (PSEN2) on chromosome 1q42.
Identifier: DOID:0110040
Synonyms: AD4; Alzheimer's disease 4, early onset; Alzheimer's disease type 4; Alzheimer disease 4; Alzheimer disease, familial, 4; Alzheimer disease, familial4
Parent terms: is a autosomal dominant disease; is a Alzheimer's disease
Evidence codes: IEA electronic annotation

Associated genes (4):
- psen2.S (presenilin 2 S homeolog): implicated via orthology, IEA based on PSEN2 (Hsa)
- psen2.L (presenilin 2 L homeolog): implicated via orthology, IEA based on PSEN2 (Hsa)
- app.L (amyloid beta precursor protein L homeolog): implicated via orthology, IEA based on APP (Hsa)
- app.S (amyloid beta precursor protein S homeolog): implicated via orthology, IEA based on APP (Hsa)
